cyclic pyranopterin monophosphate synthase activity
Sus scrofa, Gene Ontology annotations

Catalysis of the reaction: (8S)-3',8-cyclo-7,8-dihydroguanosine 5'-triphosphate = cyclic pyranopterin phosphate + diphosphate.

Identifier: GO:0061799
Parent terms: is a phosphorus-oxygen lyase activity
Aspect: molecular function
Evidence codes: IBA biological aspect of ancestor; IEA electronic annotation

Genes annotated directly (1):
- MOCS1 (molybdenum cofactor synthesis 1): enables, IEA; IBA
